Organism: Homo sapiens
Source: miEAA, GO Annotations indirect mature

microRNAs (92):
hsa-miR-4531, hsa-miR-651-3p, hsa-miR-5693, hsa-miR-132-3p, hsa-miR-769-3p, hsa-miR-6817-3p, hsa-miR-129-5p, hsa-miR-3165, hsa-miR-3167, hsa-miR-764, hsa-miR-383-3p, hsa-miR-4435, hsa-miR-3119, hsa-miR-4635, hsa-miR-3149, hsa-miR-6771-3p, hsa-miR-1-3p, hsa-miR-1250-3p, hsa-miR-4516, hsa-miR-484, hsa-miR-5004-3p, hsa-miR-548aq-3p, hsa-miR-24-3p, hsa-miR-7977, hsa-miR-548f-5p,
hsa-miR-8071, hsa-miR-1290, hsa-miR-4768-5p, hsa-miR-150-5p, hsa-miR-4802-3p, hsa-miR-548g-5p, hsa-miR-6821-3p, hsa-miR-4790-3p, hsa-miR-548aj-5p, hsa-miR-133a-3p, hsa-miR-502-3p, hsa-miR-767-5p, hsa-miR-548x-3p, hsa-miR-548c-3p, hsa-miR-378a-5p, hsa-miR-206, hsa-miR-100-5p, hsa-miR-548s, hsa-miR-6514-3p, hsa-miR-548x-5p, hsa-miR-548ae-3p, hsa-miR-218-5p, hsa-miR-6131, hsa-miR-6833-3p, hsa-miR-214-5p,
hsa-miR-501-3p, hsa-miR-588, hsa-miR-7110-3p, hsa-miR-6079, hsa-miR-548aj-3p, hsa-miR-6847-3p, hsa-miR-155-5p, hsa-miR-4755-3p, hsa-miR-153-5p, hsa-miR-7850-5p, hsa-miR-5703, hsa-miR-203b-3p, hsa-miR-6873-3p, hsa-miR-130b-5p, hsa-miR-3934-5p, hsa-miR-6790-3p, hsa-miR-3187-3p, hsa-miR-4684-5p, hsa-miR-186-3p, hsa-miR-548j-3p, hsa-miR-4284, hsa-miR-640, hsa-miR-4701-5p, hsa-miR-8070, hsa-miR-7158-3p,
hsa-miR-1468-3p, hsa-miR-4533, hsa-miR-6747-3p, hsa-miR-125a-3p, hsa-miR-6880-5p, hsa-miR-6759-3p, hsa-miR-4434, hsa-miR-876-5p, hsa-miR-3663-5p, hsa-miR-548am-3p, hsa-miR-548ah-3p, hsa-miR-548aw, hsa-miR-4753-3p, hsa-miR-3202, hsa-miR-6811-3p, hsa-miR-4680-5p, hsa-miR-3675-3p

microRNA set: membrane raft assembly (GO:0001765)
